regulation of protein targeting to membrane
Canis lupus familiaris, Gene Ontology annotations

Any process that modulates the frequency, rate or extent of the process of directing proteins towards a membrane, usually using signals contained within the protein.

Identifier: GO:0090313
Parent terms: is a regulation of cellular localization; is a regulation of protein targeting
Regulates: regulates protein targeting to membrane
Child terms with annotated genes: positive regulation of protein targeting to membrane (10); negative regulation of protein targeting to membrane (4)
Aspect: biological process
Evidence codes: IBA biological aspect of ancestor; IEA electronic annotation

Genes annotated directly (2):
- TCAF2 (TRPM8 channel associated factor 2): involved in, IBA
- ITGB1BP1 (integrin subunit beta 1 binding protein 1): involved in, IEA

Further genes annotated to more specific terms (12):
C2CD5, DMTN, ERBB2, GDI1, HRAS, INPP5K, KCNB1, MFF, MIEF1, PRNP, STOM, TCAF1
